Organism: Caenorhabditis elegans
Source: WormEnrichr library GO Biological Process GeneRIF Predicted zscore
Set type: genes predicted for the term from their co-expression with genes already linked to it

Genes (200):
C28A5.1, F33G12.3, wago-4, aka-1, K12D12.5, cye-1, xnd-1, wdr-5.3, F25G6.9, met-2, prg-1, gld-3, usip-1, npp-21, brf-1, B0511.12, hcp-4, cdc-25.1, C16C8.12, K11H3.4, C32D5.10, cpg-1, memi-2, drp-1, R06C7.2,
him-6, scc-1, rad-54.L, H04D03.2, chs-1, wago-1, zyg-9, egg-3, sumv-1, drsh-1, npp-6, F55A12.5, C08F8.3, tcab-1, rev-3, morc-1, clk-2, ani-1, nos-1, gon-14, rnp-8, lex-1, klc-1, mes-4, ZK688.5,
sep-1, ythc-2, zyg-11, inx-22, C50B6.3, zwl-1, ufd-3, hsr-9, plk-1, spn-4, gsox-1, C49F5.6, T21B10.3, F23D12.2, egg-6, dgtr-1, Y43E12A.3, H05L14.2, nmy-2, rict-1, T13F2.6, apr-1, egg-5, zipt-7.1, ZK973.1,
mex-5, gon-4, tim-1, daf-18, puf-5, C50F2.2, ztf-20, abi-1, hrpk-2, npp-10, ints-2, F46B6.5, heri-1, oma-2, M01F1.8, cyk-4, K09E3.7, ntl-2.2, zif-1, zim-3, nemp-1, memi-3, aap-1, F45F2.10, usp28,
unc-71, Y53F4B.9, isw-1, samp-1, hpo-40, srgp-1, klp-18, npp-3, ztf-8, htp-3, gla-3, nefr-1, R119.1, deps-1, C30G12.6, hcp-2, mre-11, orc-4, scc-3, pqn-59, smc-4, T24D1.2, fem-3, rmh-1, ced-3,
R07B7.2, hira-1, let-99, wrn-1, sin-3, xpf-1, wee-1.3, egg-4, hop-1, set-14, him-1, C06A1.4, tbc-2, klp-19, T07C4.3, lotr-1, D1044.6, glp-1, meg-4, trcs-2, C50E3.5, npp-14, npp-9, duo-1, F56C9.6,
orc-1, dna-2, meg-1, mex-1, ima-1, alg-5, pole-1, mut-7, pid-5, apc-17, ima-2, mip-2, cbd-1, pold-1, herd-1, oops-1, hcp-1, citk-2, W06B4.1, rga-3, cpb-3, rod-1, msh-6, ubxn-6, daz-1,
marc-3, ztf-1, hrde-1, icp-1, dog-1, parp-1, pig-1, sun-1, snpc-1.2, mel-28, F26G1.1, memi-1, smc-6, rcor-1, F54E12.2, C27D9.1, duo-3, sqv-5, nfx-1, puf-11, snpc-4, pgap-1, tbcd-1, mip-1, athp-1

Set: DNA recombination (GO:0006310)
